Phenotype: normal RNA level during mitotic G1 phase
Species: Schizosaccharomyces pombe
Database: PomBase single-locus phenotype annotations
Description: A cell phenotype observed in the vegetative growth phase of the life cycle in which the amount of RNA measured in a cell during G1 phase of the mitotic cell cycle is normal (i.e. indistinguishable from wild type). Total RNA or a specific RNA may be affected.
Identifier: FYPO:0006506
Synonyms: normal RNA level during G1 phase during vegetative growth; normal RNA level during G1 phase of mitotic cell cycle; normal transcript level during mitotic G1 phase
Parent terms: is a normal RNA level during vegetative growth

Genes whose perturbation gives this phenotype (2):
- cdc10 (DNA-binding transcription factor, MBF transcription factor complex subunit Cdc10): cdc10-129 (amino_acid_mutation, Not assayed or wild type, transcript expression level) PMID:8521500
- cdc2 (cyclin-dependent protein kinase Cdk1/Cdc2): cdc2-M26 (amino_acid_mutation, Not assayed or wild type, transcript expression level) PMID:9303312; cdc2-33 (amino_acid_mutation, Not assayed or wild type, transcript expression level) PMID:9303312
